GO term: GAF domain binding
Species: Bos taurus
Database: Gene Ontology annotations
Description: Binding to a GAF protein domain.
Identifier: GO:0036004
Parent terms: is a protein domain specific binding
Aspect: molecular function
Evidence codes: IEA electronic annotation

Genes annotated directly (1):
- AIP (aryl hydrocarbon receptor interacting protein): enables, IEA
